Organism: Homo sapiens
Source: GenCC gene-disease validity submissions

Genes (1):
- CREB3L3 (cAMP responsive element binding protein 3 like 3): limited (autosomal dominant, Ambry Genetics); strong (autosomal dominant, Labcorp Genetics (formerly Invitae)) PMID:21666694 PMID:24503134

Disease: hypertriglyceridemia 2
Identifier: MONDO:0859149
